regulation of oxygen metabolic process
Rattus norvegicus, Gene Ontology annotations

Any process that modulates the frequency, rate or extent of oxygen metabolic process.

Identifier: GO:2000374
Synonyms: regulation of diatomic oxygen metabolic process; regulation of oxygen metabolism
Parent terms: is a regulation of metabolic process
Regulates: regulates oxygen metabolic process
Aspect: biological process
Evidence codes: ISO sequence orthology; ISS sequence or structural similarity

Genes annotated directly (1):
- Rnf34 (ring finger protein 34): involved in, ISS; ISO
